# positive regulation of membrane protein ectodomain proteolysis

Organism: Rattus norvegicus
Source: Gene Ontology annotations
Aspect: biological process
Evidence codes: IBA biological aspect of ancestor; IEA electronic annotation; ISO sequence orthology; ISS sequence or structural similarity

Any process that activates or increases the frequency, rate or extent of membrane protein ectodomain peptidolysis.

Genes annotated directly (4):
- Adam8 (ADAM metallopeptidase domain 8): involved in, IBA; IEA; ISO
- Nrdc (nardilysin convertase): involved in, ISS; ISO
- Rgma (repulsive guidance molecule BMP co-receptor a): acts upstream of or within, ISO
- Tnfrsf1b (TNF receptor superfamily member 1B): involved in, IBA; ISO

Genes annotated directly: involved in, ISO (6):
- Adam9 (ADAM metallopeptidase domain 9)
- Apoe (apolipoprotein E)
- App (amyloid beta precursor protein)
- Ifng (interferon gamma)
- Il1b (interleukin 1 beta)
- Sh3d19 (SH3 domain containing 19)

Genes annotated directly: involved in, IEA; ISO (5):
- Adra2a (adrenoceptor alpha 2A)
- Pacsin3 (protein kinase C and casein kinase substrate in neurons 3)
- Snx33 (sorting nexin 33)
- Snx9 (sorting nexin 9)
- Tnf (tumor necrosis factor)

Identifier: GO:0051044
Synonyms: up regulation of membrane protein ectodomain proteolysis; up-regulation of membrane protein ectodomain proteolysis; upregulation of membrane protein ectodomain proteolysis
Parent terms: is a positive regulation of protein catabolic process; is a positive regulation of proteolysis; is a regulation of membrane protein ectodomain proteolysis
Regulates: positively regulates membrane protein ectodomain proteolysis
